# Centroblast - Lymph Node

Organism: Homo sapiens
Source: Enrichr library HuBMAP ASCTplusB augmented 2022
Set type: marker genes of a cell type
Resource: https://hubmapconsortium.github.io/ccf-asct-reporter/

Genes (107):
IL2RG CD79B IL7 CXCR5 IL10 TLR7 BIRC3 CYBB CTSS CD80 FCGR2B CXCR4 SYK CD86 MAP4K1 ELMO1 KLHL14 RP11-34E5.4 CR1 IGLC1 WDFY4 CD27 SERPINA9 BTBD6P1 ABCB4
IRF8 ITGB2 TLR6 HLA-DOB TCF4 PRAMENP CLEC17A CNR2 TFEC IGLC3 PTPRC TLR1 FCRL1 SWAP70 IGHV5-78 BCL2L2 LMO2 ETS1 PIK3CG HLA-E CD1C LRRC18 RP11-12A2.1 CD180 ITGA4
MME TCL1A PRKCB FCER2 CCR6 MFNG EBF1 IGLL5 IGKV5-2 CD1D BCL6 RP11-876N24.1 SPIB PLEKHG7 IRAG2 IGLC2 ZEB2 CNR1 RUNX3 IL10RA AICDA FCRL2 BTK TNFRSF13B ZEB1
MKI67 STAP1 CD40 PNOC NAPSB TREML2 FCRLA IGHG3 NCF1B LTB IGHD SNX29P2 CD79A RAC2 VPREB3 CR2 CD74 TLR10 RASGRP2 TNFRSF17 MEF2C CD19 GAPT CD38 DNAJC5B
MS4A1 RUBCNL BCL11A LY86 PAX5 BCL2A1 CD22
